GO term: tRNA folding
Species: Candidozyma auris
Database: Gene Ontology annotations
Description: The process of assisting in the folding of tRNAs into the correct tertiary structure.
Identifier: GO:0061818
Parent terms: is a RNA folding
Aspect: biological process
Evidence codes: IEA electronic annotation

Genes annotated directly (1):
- B9J08_003154: acts upstream of or within, IEA
